Gene set: PRP22
Organism: Saccharomyces cerevisiae
Source: YeastEnrichr library PPI Hubs BioGRID 2018
Set type: interaction partners of the named gene

Genes (54):
BRE5, BRR2, BUD31, CBC2, CCR4, CDC40, CEF1, CLF1, CSN9, CWC15, CWC2, CWC21, CWC22, DBP7, DHH1, ECM2, HPR1, ISW1, ISY1, LEA1, MFT1, MSL1, MSL5, NAB2, NTC20,
PMI40, PRP16, PRP18, PRP19, PRP22, PRP43, PRP45, PRP46, PRP8, PUF2, PUF3, RPM2, RRP12, RVB2, SLU7, SNT309, SNU114, SOK2, SSB2, STO1, SUB2, SYF1, SYF2, TEX1, THP2,
UBP1, UBP3, YCK2, YRA1
